Gene set: magnesium ion binding (GO:0000287)
Species: Caenorhabditis elegans
Database: WormEnrichr library Coexpression Predicted GO Molecular Function 2018
Set type: genes predicted for the term from their co-expression with genes already linked to it

Genes (85):
snpc-1.2, ythc-2, cpb-3, tdpt-1, F44B9.8, cec-10, swsn-2.2, msh-6, K12D12.5, gld-3, T09F3.5, mig-5, drp-1, F52C6.3, pigv-1, sucl-2, F52B5.2, aos-1, him-3, npp-19, got-2.1, ari-1.4, cdc-25.1, orc-1, rpt-2,
hpr-17, ufd-3, usp-46, dscc-1, C17G10.1, dhhc-3, pash-1, hop-1, patr-1, rad-51, pbs-5, pgs-1, sep-1, mct-5, hira-1, ima-1, tbp-1, exo-3, app-1, pold-1, msh-2, cku-70, dna-2, F55A11.4, wago-1,
tim-1, rpb-3, npp-10, aap-1, eif-2A, vps-16, C55B6.1, mut-7, dut-1, drh-3, lex-1, apc-1, cdk-1, wdr-4, mre-11, such-1, plk-1, T16G12.6, Y49F6B.9, slx-1, pbs-3, eri-1, ddx-35, rpn-11, ZK632.12,
mtr-4, cep-1, usp28, vps-26, tbg-1, glh-3, smg-4, ima-2, glp-1, pgap-1
